Organism: Homo sapiens
Source: miEAA, NPInter precursor

microRNAs (2):
- hsa-mir-148a
- hsa-mir-148b

microRNA set: NONHSAG013802
